Organism: Homo sapiens
Source: Harmonizome dataset Phosphosite Textmining Biological Term Annotations
Set type: biological term
Association: protein-biological term associations by occurrence of biological term in abstracts of publications describing phosphosite on protein
Measurement: association by text-mining

Genes (60):
- TGFBR1 (transforming growth factor beta receptor 1)
- TAL1 (TAL bHLH transcription factor 1, erythroid differentiation factor)
- ERBB2 (erb-b2 receptor tyrosine kinase 2)
- TP53 (tumor protein p53)
- MAPK3 (mitogen-activated protein kinase 3)
- SMAD4 (SMAD family member 4)
- H3C1 (H3 clustered histone 1)
- SMAD2 (SMAD family member 2)
- JUN (Jun proto-oncogene, AP-1 transcription factor subunit)
- MAPK14 (mitogen-activated protein kinase 14)
- GSK3B (glycogen synthase kinase 3 beta)
- SKI (SKI proto-oncogene)
- TGFBR3 (transforming growth factor beta receptor 3)
- SRC (SRC proto-oncogene, non-receptor tyrosine kinase)
- CDKN1A (cyclin dependent kinase inhibitor 1A)
- CDKN1B (cyclin dependent kinase inhibitor 1B)
- TXN (thioredoxin)
- DTL (denticleless E3 ubiquitin protein ligase adapter)
- STMN1 (stathmin 1)
- EIF4EBP1 (eukaryotic translation initiation factor 4E binding protein 1)
- EGFR (epidermal growth factor receptor)
- TGFBR2 (transforming growth factor beta receptor 2)
- ENG (endoglin)
- ATF2 (activating transcription factor 2)
- SMAD7 (SMAD family member 7)
- PRKCD (protein kinase C delta)
- CDC7 (cell division cycle 7)
- RANBP3 (RAN binding protein 3)
- STRAP (serine/threonine kinase receptor associated protein)
- RB1 (RB transcriptional corepressor 1)
- WWOX (WW domain containing oxidoreductase)
- CDK2 (cyclin dependent kinase 2)
- STAT1 (signal transducer and activator of transcription 1)
- SMAD5 (SMAD family member 5)
- SGK1 (serum/glucocorticoid regulated kinase 1)
- MECOM (MDS1 and EVI1 complex locus)
- FLI1 (Fli-1 proto-oncogene, ETS transcription factor)
- MAP3K5 (mitogen-activated protein kinase kinase kinase 5)
- RPS6KB1 (ribosomal protein S6 kinase B1)
- PKN1 (protein kinase N1)
- PCBP1 (poly(rC) binding protein 1)
- TWIST1 (twist family bHLH transcription factor 1)
- AKT1 (AKT serine/threonine kinase 1)
- PDPK1 (3-phosphoinositide dependent protein kinase 1)
- PTK2 (protein tyrosine kinase 2)
- MYH9 (myosin heavy chain 9)
- USP4 (ubiquitin specific peptidase 4)
- MAPK1 (mitogen-activated protein kinase 1)
- SMAD1 (SMAD family member 1)
- IDO1 (indoleamine 2,3-dioxygenase 1)
- ITGB1 (integrin subunit beta 1)
- NEDD4L (NEDD4 like E3 ubiquitin protein ligase)
- EEF1A1 (eukaryotic translation elongation factor 1 alpha 1)
- ESPL1 (extra spindle pole bodies like 1, separase)
- RPS6 (ribosomal protein S6)
- SMAD3 (SMAD family member 3)
- CAV2 (caveolin 2)
- CDC27 (cell division cycle 27)
- KLF4 (KLF transcription factor 4)
- PARD6A (par-6 family cell polarity regulator alpha)

Gene list: tgf-beta
